Organism: Mus musculus
Source: miEAA, miRWalk GO mature

microRNAs (1):
- mmu-let-7b-5p

microRNA set: GO0070051 fibrinogen binding
